# igf2bp3

Organism: Homo sapiens
Source: Harmonizome dataset GeneRIF Biological Term Annotations
Set type: biological term
Association: gene-biological term associations from literature-supported statements describing functions of genes
Measurement: association by literature curation

insulin-like growth factor 2 mRNA binding protein 3. The protein encoded by this gene is primarily found in the nucleolus, where it can bind to the 5' UTR of the insulin-like growth factor II leader 3 mRNA and may repress translation of insulin-like growth factor II during late development. The encoded protein contains several KH domains, which are important in RNA binding and are known to be involved in RNA synthesis and metabolism. A pseudogene exists on chromosome 7, and there are putative pseudogenes on other chromosomes. [provided by RefSeq, Jul 2008] (NCBI Entrez Gene Database, 10643)

Genes (3):
HOXB7, IGF2BP3, NEK2
